# tongue morphogenesis (GO:0043587)

Organism: Mus musculus
Source: miEAA, GO Annotations indirect mature

microRNAs (26):
mmu-miR-126a-5p, mmu-miR-3089-5p, mmu-miR-425-5p, mmu-miR-182-5p, mmu-miR-1930-5p, mmu-miR-344d-3p, mmu-miR-3059-5p, mmu-miR-410-3p, mmu-miR-686, mmu-miR-337-3p, mmu-miR-370-3p, mmu-miR-1195, mmu-miR-344e-3p, mmu-miR-17-5p, mmu-miR-691, mmu-miR-324-3p, mmu-miR-186-5p, mmu-miR-1950, mmu-miR-669o-3p, mmu-miR-210-3p, mmu-miR-470-5p, mmu-miR-669a-3p, mmu-miR-669a-3-3p, mmu-miR-448-5p, mmu-miR-1912-3p,
mmu-miR-181a-5p
